regulation of dendritic cell cytokine production
Mus musculus, Gene Ontology annotations

Any process that modulates the frequency, rate, or extent of dendritic cell cytokine production.

Identifier: GO:0002730
Parent terms: is a regulation of leukocyte mediated immunity; is a regulation of cytokine production involved in immune response
Regulates: regulates dendritic cell cytokine production
Child terms with annotated genes: negative regulation of dendritic cell cytokine production (2); positive regulation of dendritic cell cytokine production (11); regulation of myeloid dendritic cell cytokine production (6); regulation of plasmacytoid dendritic cell cytokine production (1)
Aspect: biological process
Evidence codes: IDA direct assay

Genes annotated directly (4):
- Tlr2 (toll-like receptor 2): acts upstream of or within, IDA PMID:19047410
- Tlr3 (toll-like receptor 3): acts upstream of or within, IDA PMID:19047410
- Tlr4 (toll-like receptor 4): acts upstream of or within, IDA PMID:19047410
- Tlr9 (toll-like receptor 9): acts upstream of or within, IDA PMID:19047410

Further genes annotated to more specific terms (13):
- Bst2 (bone marrow stromal cell antigen 2)
- Clec7a (C-type lectin domain family 7, member a)
- Ddx1 (DEAD box helicase 1)
- Ddx21 (DExD box helicase 21)
- Dhx36 (DEAH-box helicase 36)
- Jak3 (Janus kinase 3)
- Kit (Kit proto-oncogene receptor tyrosine kinase)
- Mavs (mitochondrial antiviral signaling protein)
- Nod2 (nucleotide-binding oligomerization domain containing 2)
- Plcg2 (phospholipase C, gamma 2)
- Rigi (RNA sensor RIG-I)
- Scimp (SLP adaptor and CSK interacting membrane protein)
- Ticam1 (TIR domain containing adaptor molecule 1)
